angiogenesis involved in wound healing
Gallus gallus, Gene Ontology annotations

Blood vessel formation when new vessels emerge from the proliferation of pre-existing blood vessels and contribute to the series of events that restore integrity to a damaged tissue, following an injury.

Identifier: GO:0060055
Parent terms: is a angiogenesis; part of wound healing
Child terms with annotated genes: vascular wound healing (6)
Aspect: biological process
Evidence codes: IBA biological aspect of ancestor; IEA electronic annotation; IMP mutant phenotype

Genes annotated directly (3):
- HPSE (heparanase): involved in, IBA; IEA
- PRCP (prolylcarboxypeptidase): involved in, IBA
- PTK2 (protein tyrosine kinase 2): involved in, IMP (occurs in endothelial cell of vascular tree) PMID:15537495

Further genes annotated to more specific terms (5):
CD34, NPR2, GATA2, KDR, A0A1D5PL70
